# TOX4 (TOX high mobility group box family member 4)

Organism: Homo sapiens
Source: TFLink, small- and large-scale evidence

Targets (188):
ABCC10, ABHD2, ACOT8, AGR2, ALG5, ANKHD1, ANKHD1-EIF4EBP3, ANKRD54, ANP32E, ARID4A, ARL1, ARMC8, ARMH4, ATP5PB, BCAS3, BMAL1, BRPF1, C11orf71, C5orf52, C6orf89, CAND1, CAPZA2, CASD1, CCDC192, CCDC61,
CDC25C, CDK12, CEP44, CFDP1, CHD2, CIAO2A, CKS1B, CMSS1, CNOT1, CNOT3, CREBRF, DCAF7, DCLRE1A, DHFR, DMXL1, DMXL2, DNM2, DRC3, EFCAB14, EIF2AK3, ELP4, ENC1, ENSA, ERAP1, EVI5L,
EXOC4, EXOSC8, FAM174B, FAM47E, FAM53C, FBXO16, FBXO8, FERRY3, FIGNL1, FMC1, FRMD5, FRYL, FSTL4, FTSJ3, G3BP1, GATAD2B, GBF1, GCNT3, GLRX, GOT1, GPR108, GUF1, H2AC12, H2AC25, H2AZ2,
H2BC12, H2BC26, H3-3A, H4C1, HAVCR2, HBP1, HEXIM1, HMG20A, HNRNPC, HNRNPL, HNRNPUL1, HOXA9, HROB, HSPB6, IGF2BP3, IMMP1L, INO80, INPPL1, KATNB1, KNTC1, KPTN, LRRC28, MACC1, MACO1, MAP3K11,
MAPK14, MAPK6, MATR3, MED7, MFSD11, MLLT3, MPND, MTIF3, MTMR12, NDUFAF8, NGDN, NHLRC2, NLK, NUCKS1, OGDH, OSBP, P4HB, PCNX3, PDE12, PEAK1, PHF23, PKN2, PMEL, PPP1R37, PRMT9,
PROSER3, PSMC3, PSMC5, PTEN, RAB11A, RAB11B, RAB5B, RACK1, RAD51AP1, RBM27, RFX1, RHCE, RNF10, RPS9, RSRC2, SETD1A, SETX, SFSWAP, SHC1, SLC25A42, SLC3A2, SMG5, SMG7, SMIM31, SNRNP27,
SNX1, SP1, SP2, SRI, STAP2, STK40, STRIP1, TDRKH, TEPSIN, TICRR, TIMM22, TIPIN, TMEM160, TMEM18, TMEM79, TMEM94, TNIP1, TNRC18, TOM1L2, TOP2A, TRIP10, TTC23, TTC32, UBB, UBE2C,
WDR77, WDR83, WDR83OS, YIPF7, ZBED8L, ZMAT2, ZNF143, ZNF655, ZNF689, ZNF77, ZNF785, ZSWIM3, ZZZ3
